# positive regulation of vascular associated smooth muscle cell migration (GO:1904754)

Organism: Mus musculus
Source: miEAA, GO Annotations mature

microRNAs (1):
mmu-miR-21a-5p
